Organism: Homo sapiens
Source: ChEA3 tissue library, lymphatic
Content: genes co-expressed with the factor in samples of this tissue

Co-expressed genes (300):
ASCL1 PSMB11 SLC46A2 TBATA ADA DMRT2 CCL25 PAX1 FAM163A EPX PAFAH2 DEFA6 FOXN1 FATE1 GJB6 COL17A1 CCR9 CALN1 DLEU7 CD1B PTCRA KRT31 S100A14 HES3 KRT5
RAB42 ST8SIA2 SSTR3 SMPD3 IL17REL CYP26B1 IRS4 CD8B NAT14 PNMA8A NKAIN4 LZTFL1 KRT32 RAG2 GRAP2 CAPSL TRBV12-4 CD1E IL36A HMGN2 STMN1 SLC17A8 STOX1 TP63 AQP3
NXPH2 UHRF1 TRBV4-3 TRBV12-5 JPH1 ADORA2A ELOVL4 CD1A MYB LAIR1 RAG1 PRKCG CD3G CSH1 CFC1 FBXL12 GABRA1 LIN28B EPHB6 IKZF2 NTF4 AGTR2 MAL DSC3 CD3D
GNA15 E2F2 RBBP4 PRSS16 DSG3 ALPK2 RGS10 LCK SH3TC1 ABCD3 CIB2 TRBC2 MTA3 DGKA OLFM3 C11orf16 SLC27A6 TRBV5-1 THEMIS DCC PRPS2 PTPN2 HS3ST6 AC104389.2 TCF7
TOP2A KIF22 TRBV9 DEFA8P LY75 TTC7A GAL3ST4 TERT PLEK2 CLEC2L SLC35F3 GPR31 CYMP SLIT1 TRBV7-2 SLC7A3 SH2D1A TRBC1 UGT3A2 CDCA7 TRBV4-1 TRBV12-3 PRL RP1-37N7.5 CCNB2
SERPINB12 MCM7 OR7E122P BUB1B TUBB PPP1R1C MCM6 LBR KIF15 PTGDR2 HMGB1 HMGB2 NCAPD2 KRT19P1 BIRC2 CAMK4 BHLHE23 TMPO TRBV30 FOXO6 HAO2 PXYLP1 C22orf31 RNASEH2B TRBV20-1
ANHX PRG2 RBBP8 NEURL3 PITPNM2 NUP50 CD3E SMC3 MAPK4 NUSAP1 TFDP2 OR10AC1 DLGAP5 TPX2 XCR1 CST4 CBX2 PDYN NREP EPHA1 TRAT1 TBC1D19 BCOR FRMD1 TRAC
HTR5A PABPC4L ZNF750 EMILIN3 GALNT7 CDH3 TESPA1 EDEM1 TRBV10-3 HDAC7 BUB1 LEF1 NPFFR2 TRBV6-5 CEP85L LRRN3 TCF12 PLCL1 CCL19 CNTNAP2 SEPTIN6 PTP4A2 RAD21 CCDC171 TOX2
TRBV6-2 MAP10 CYP2U1 ARHGAP19 FOXD4L3 MTF2 KRT33B RPS18P9 CD4 LIG4 NUCB2 PRKCQ MTMR1 MACROH2A1 KRT17P1 TRBV4-2 PAX9 HSPA8P20 SCAI USP1 OR10R1P TRBV6-6 PLCH1 GCNT4 ENTHD1
ZNRF1 GSE1 CHRNA3 SMIM24 PLTP KCNA2 TRDJ3 CCNA2 TP53AIP1 CD1C AIRE TRBV6-1 DEPDC1B HNRNPC CEP128 ATP10B BCL11B SMC4 FANCI MKI67 CD8B2 OR10T2 CTD-2105E13.6 MSH2 KRT15
TRBV5-6 IGDCC4 CRIPTO EVPLL NCAPG TRAV2 HJURP H3C4 RFWD3 MAP1A PNMA8B MYOD1 CCR12P LETM1 ERAP1 NNAT XRCC5 LSM3P3 SLAIN1 KREMEN2 CCSAP N4BP2 KIF11 VRK1 KCNA1
TRBV8-2 AXIN2 CDK1 ICOS RP11-766F14.2 RBM4 DPP6 ZNF496 TTK CLC RFLNB SLC18A2 SH2D7 RP11-872D17.8 RPL3P7 BEST3 SEPTIN1 RRM1 GTF3C5 MAD2L1 PTMA NLGN4X SLC7A6 H3C6 NEMP1

Transcription factor: ZBED2 (zinc finger BED-type containing 2)
